Organism: Homo sapiens
Source: Harmonizome dataset HMDB Metabolites of Enzymes
Set type: metabolite
Association: protein-metabolite associations by manual literature curation
Measurement: association by literature curation

Genes (34):
- CEL (carboxyl ester lipase)
- CPT1A (carnitine palmitoyltransferase 1A)
- APOA1 (apolipoprotein A1)
- LIPA (lipase A, lysosomal acid type)
- CES1 (carboxylesterase 1)
- APOA4 (apolipoprotein A4)
- PNLIPRP1 (pancreatic lipase related protein 1)
- PNPLA4 (patatin like domain 4, phospholipase and triacylglycerol lipase)
- LIPC (lipase C, hepatic type)
- SLC27A1 (solute carrier family 27 member 1)
- PNLIPRP2 (pancreatic lipase related protein 2 (gene/pseudogene))
- PNLIP (pancreatic lipase)
- DGAT2 (diacylglycerol O-acyltransferase 2)
- CPT1B (carnitine palmitoyltransferase 1B)
- LIPE (lipase E, hormone sensitive type)
- CD36 (CD36 molecule (CD36 blood group))
- APOE (apolipoprotein E)
- APOC3 (apolipoprotein C3)
- APOA5 (apolipoprotein A5)
- P4HB (prolyl 4-hydroxylase subunit beta)
- LIPF (lipase F, gastric type)
- DGAT1 (diacylglycerol O-acyltransferase 1)
- MTTP (microsomal triglyceride transfer protein)
- MOGAT2 (monoacylglycerol O-acyltransferase 2)
- LPL (lipoprotein lipase)
- PLB1 (phospholipase B1)
- LIPG (lipase G, endothelial type)
- MOGAT1 (monoacylglycerol O-acyltransferase 1)
- CETP (cholesteryl ester transfer protein)
- MOGAT3 (monoacylglycerol O-acyltransferase 3)
- CPT2 (carnitine palmitoyltransferase 2)
- APOB (apolipoprotein B)
- MGLL (monoglyceride lipase)
- PNPLA3 (patatin like domain 3, 1-acylglycerol-3-phosphate O-acyltransferase)

Gene list: TG(14:1(9Z)/18:2(9Z,12Z)/14:1(9Z))
Link: http://www.hmdb.ca/metabolites/HMDB48069
